regulation of type I interferon-mediated signaling pathway
Sus scrofa, Gene Ontology annotations

Any process that modulates the rate, frequency or extent of a type I interferon-mediated signaling pathway.

Identifier: GO:0060338
Synonyms: regulation of type I interferon-mediated signalling pathway
Parent terms: is a regulation of cytokine-mediated signaling pathway; is a regulation of innate immune response
Regulates: regulates type I interferon-mediated signaling pathway
Child terms with annotated genes: negative regulation of type I interferon-mediated signaling pathway (15); positive regulation of type I interferon-mediated signaling pathway (14)
Aspect: biological process
Evidence codes: IBA biological aspect of ancestor

Genes annotated directly (1):
- CDC37 (cell division cycle 37, HSP90 cochaperone): involved in, IBA

Further genes annotated to more specific terms (27):
OAS1, METTL3, SAMHD1, YTHDF2, TTLL12, DCST1, WNT5A, TRIM41, STAT2, ISG15, TRIM6, STING1, UBE2K, TRIM56, MAVS, CACTIN, NLRC5, USP18, LOC100519283, LIMK2, ZBP1, IKBKE, USP27X, MMP12, MUL1,
GIGYF2, TBK1
